Organism: Mus musculus
Source: Alliance of Genome Resources disease annotations
Evidence codes: IEA electronic annotation; TAS traceable author statement

Associated genes (163):
- Ace: implicated via orthology, IEA based on ACE (Hsa)
- Acvr2b: marker via orthology, IEA based on ACVR2B (Hsa)
- Add1: marker via orthology, IEA based on ADD1 (Hsa)
- Agt: implicated via orthology, IEA based on AGT (Hsa)
- Akr1c12: marker via orthology, IEA based on AKR1C3 (Hsa)
- Akr1c13: marker via orthology, IEA based on AKR1C3 (Hsa)
- Akr1c14: marker via orthology, IEA based on AKR1C3 (Hsa)
- Akr1c18: marker via orthology, IEA based on AKR1C3 (Hsa), Akr1c3 (Rno)
- Akr1c19: marker via orthology, IEA based on AKR1C3 (Hsa)
- Akr1c20: marker via orthology, IEA based on AKR1C3 (Hsa)
- Akr1c21: marker via orthology, IEA based on AKR1C3 (Hsa)
- Akr1c6: marker via orthology, IEA based on AKR1C3 (Hsa)
- Akr1cl: marker via orthology, IEA based on AKR1C3 (Hsa)
- Alb: marker via orthology, IEA based on ALB (Hsa)
- Apela: implicated, TAS (Apela<tm1.2Brre>) PMID:28663440
- Arid1a: marker via orthology, IEA based on ARID1A (Hsa)
- Asb4: implicated, TAS (Asb4<tm1.2Cpat>) PMID:27821757
- Atp2b1: marker via orthology, IEA based on ATP2B1 (Hsa)
- Atp2b2: marker via orthology, IEA based on ATP2B2 (Hsa)
- Atp2b3: marker via orthology, IEA based on ATP2B3 (Hsa)
- Atp2b4: marker via orthology, IEA based on ATP2B4 (Hsa)
- C3: implicated via orthology, IEA based on C3 (Rno)
- Calb1: marker via orthology, IEA based on CALB1 (Hsa)
- Ccl5: marker via orthology, IEA based on Ccl5 (Rno)
- Ccn3: marker via orthology, IEA based on CCN3 (Hsa)
- Cd274: marker via orthology, IEA based on Cd274 (Rno)
- Cd40: marker via orthology, IEA based on CD40 (Hsa)
- Cd40lg: implicated via orthology, IEA based on Cd40lg (Rno) | marker via orthology, IEA based on CD40LG (Hsa)
- Cd46: implicated via orthology, IEA based on CD46 (Hsa)
- Cdkn1c: implicated, TAS (Cdkn1c<tm1Kat>) PMID:12468647
- Chi3l1: marker via orthology, IEA based on CHI3L1 (Hsa)
- Clu: implicated via orthology, IEA based on CLU (Hsa)
- Comt: implicated, TAS (Comt<tm1Kara>) PMID:18469803
- Corin: implicated via orthology, IEA based on CORIN (Hsa)
- Crebbp: marker via orthology, IEA based on CREBBP (Hsa)
- Cst3: marker via orthology, IEA based on CST3 (Hsa)
- Cubn: marker via orthology, IEA based on CUBN (Hsa)
- Cyp11b1: implicated via orthology, IEA based on CYP11B2 (Hsa)
- Cyp11b2: implicated via orthology, IEA based on CYP11B2 (Hsa)
- Cyp24a1: marker via orthology, IEA based on CYP24A1 (Hsa)
- Cyp27b1: marker via orthology, IEA based on CYP27B1 (Hsa)
- Cyp2j11: marker via orthology, IEA based on CYP2J2 (Hsa)
- Cyp2j12 (cytochrome P450, family 2, subfamily j, polypeptide 12): marker via orthology, IEA based on CYP2J2 (Hsa)
- Cyp2j13: marker via orthology, IEA based on CYP2J2 (Hsa)
- Cyp2j5: marker via orthology, IEA based on CYP2J2 (Hsa)
- Cyp2j6: marker via orthology, IEA based on CYP2J2 (Hsa)
- Cyp2j7: marker via orthology, IEA based on CYP2J2 (Hsa)
- Cyp2j8: marker via orthology, IEA based on CYP2J2 (Hsa)
- Cyp2j9: marker via orthology, IEA based on CYP2J2 (Hsa)
- Cyp2r1: marker via orthology, IEA based on CYP2R1 (Hsa)
- Dab2ip: marker via orthology, IEA based on DAB2IP (Hsa)
- Dnah8: marker via orthology, IEA based on DNAH8 (Hsa)
- Ebag9: marker via orthology, IEA based on EBAG9 (Hsa)
- Ebi3: marker via orthology, IEA based on Ebi3 (Rno)
- Edn2: marker via orthology, IEA based on EDN2 (Hsa)
- Eng (endoglin): implicated via orthology, IEA based on Eng (Rno) | marker via orthology, IEA based on ENG (Hsa)
- Entpd1: marker via orthology, IEA based on ENTPD1 (Hsa)
- Epas1: marker via orthology, IEA based on EPAS1 (Hsa)
- Ephx1: implicated via orthology, IEA based on EPHX1 (Hsa)
- Erbb2: marker via orthology, IEA based on ERBB2 (Hsa)
- Esr2: implicated via orthology, IEA based on ESR2 (Hsa)
- F2: implicated via orthology, IEA based on F2 (Hsa)
- F2r: marker via orthology, IEA based on F2R (Hsa)
- F3: marker via orthology, IEA based on F3 (Hsa)
- F5: implicated via orthology, IEA based on F5 (Hsa)
- Fabp4: marker via orthology, IEA based on FABP4 (Hsa)
- Fas: implicated via orthology, IEA based on FAS (Hsa)
- Fasl: implicated via orthology, IEA based on FASLG (Hsa)
- Flt1: implicated via orthology, IEA based on FLT1 (Hsa)
- Gamt: marker via orthology, IEA based on GAMT (Hsa)
- Gata2: marker via orthology, IEA based on GATA2 (Hsa)
- Gatm (glycine amidinotransferase (L-arginine:glycine amidinotransferase)): marker via orthology, IEA based on GATM (Hsa)
- Gc (vitamin D binding protein): marker via orthology, IEA based on GC (Hsa)
- Gpx1: marker via orthology, IEA based on GPX1 (Hsa)
- Gpx3: marker via orthology, IEA based on GPX3 (Hsa)
- Gpx4: marker via orthology, IEA based on GPX4 (Hsa)
- Gsn: marker via orthology, IEA based on GSN (Hsa)
- Gstp1: implicated via orthology, IEA based on GSTP1 (Hsa)
- Gstp2: implicated via orthology, IEA based on GSTP1 (Hsa)
- Gstp3: implicated via orthology, IEA based on GSTP1 (Hsa)
- H19: marker via orthology, IEA based on H19 (Hsa)
- H2-Ab1: implicated via orthology, IEA based on HLA-DQB1 (Hsa)
- H2-D1: implicated via orthology, IEA based on HLA-A (Hsa)
- H2-K1: implicated via orthology, IEA based on HLA-A (Hsa)
- H2-L: implicated via orthology, IEA based on HLA-A (Hsa)
- H2-Q1: implicated via orthology, IEA based on HLA-A (Hsa)
- H2-Q10: implicated via orthology, IEA based on HLA-A (Hsa)
- H2-Q2: implicated via orthology, IEA based on HLA-A (Hsa)
- H2-Q4: implicated via orthology, IEA based on HLA-A (Hsa)
- H2-Q6: implicated via orthology, IEA based on HLA-A (Hsa)
- H2-Q7: implicated via orthology, IEA based on HLA-A (Hsa)
- H2-Q8: implicated via orthology, IEA based on HLA-A (Hsa)
- H2-T23: implicated via orthology, IEA based on HLA-A (Hsa)
- Hif1a: marker via orthology, IEA based on HIF1A (Hsa)
- Hnf1a: implicated via orthology, IEA based on HNF1A (Hsa)
- Hp: implicated via orthology, IEA based on HP (Hsa) | marker via orthology, IEA based on HP (Hsa)
- Hsd11b1: implicated via orthology, IEA based on HSD11B1 (Hsa)
- Icam1: implicated via orthology, IEA based on Icam1 (Rno)
- Ido1: implicated, TAS (Ido1<tm1.1Mkks>) PMID:25602015
- Il1rn: marker via orthology, IEA based on IL1RN (Hsa)
- Il6: marker via orthology, IEA based on Il6 (Rno)
- Iscu: marker via orthology, IEA based on ISCU (Hsa)
- Itga4: marker via orthology, IEA based on Itga4 (Rno)
- Itgam (integrin alpha M): marker via orthology, IEA based on ITGAM (Hsa)
- Itpr1: marker via orthology, IEA based on ITPR1 (Hsa)
- Itpr2: marker via orthology, IEA based on ITPR2 (Hsa)
- Itpr3: marker via orthology, IEA based on ITPR3 (Hsa)
- Kcnn4: marker via orthology, IEA based on KCNN4 (Hsa)
- Kiss1 (KiSS-1 metastasis-suppressor): marker via orthology, IEA based on KISS1 (Hsa)
- Lcn2: marker via orthology, IEA based on LCN2 (Hsa)
- Lep: marker via orthology, IEA based on Lep (Rno)
- Lepr: marker via orthology, IEA based on Lepr (Rno)
- Mir126a (microRNA 126a): marker via orthology, IEA based on MIR126 (Hsa)
- Mir144: marker via orthology, IEA based on MIR144 (Hsa)
- Mir155: marker via orthology, IEA based on MIR155 (Hsa)
- Mir210: marker via orthology, IEA based on MIR210 (Hsa)
- Mir423: marker via orthology, IEA based on MIR423 (Hsa)
- Mmp2: marker via orthology, IEA based on MMP2 (Hsa)
- Mmp9 (matrix metallopeptidase 9): marker via orthology, IEA based on MMP9 (Hsa)
- Nos3: marker via orthology, IEA based on Nos3 (Rno)
- Notch2: implicated, TAS (Notch2<tm3Grid>) PMID:21693515
- Nr1h3: marker via orthology, IEA based on NR1H3 (Hsa)
- Ogg1: marker via orthology, IEA based on OGG1 (Hsa)
- Pdcd1: marker via orthology, IEA based on PDCD1 (Hsa), Pdcd1 (Rno)
- Pde5a: implicated via orthology, IEA based on Pde5a (Rno)
- Pecam1 (platelet/endothelial cell adhesion molecule 1): implicated via orthology, IEA based on PECAM1 (Hsa)
- Peg10: marker via orthology, IEA based on PEG10 (Hsa)
- Pgf: marker via orthology, IEA based on PGF (Hsa), Pgf (Rno)
- Plaur: marker via orthology, IEA based on PLAUR (Hsa)
- Pml: marker via orthology, IEA based on PML (Hsa)
- Pparg: implicated via orthology, IEA based on PPARG (Hsa)
- Proc: implicated via orthology, IEA based on PROC (Hsa)
- Ptgs1: implicated, TAS (Ptgs1<tm1Fun>) PMID:15776109
- Ptpn2 (protein tyrosine phosphatase, non-receptor type 2): marker via orthology, IEA based on PTPN2 (Hsa)
- Rbp4: marker via orthology, IEA based on RBP4 (Hsa)
- Ren1: marker via orthology, IEA based on REN (Hsa)
- Ren2 (renin 2 tandem duplication of Ren1): marker via orthology, IEA based on REN (Hsa)
- Robo1: marker via orthology, IEA based on ROBO1 (Hsa)
- Robo4: marker via orthology, IEA based on ROBO4 (Hsa)
- Ryr1: marker via orthology, IEA based on RYR1 (Hsa)
- Ryr2: marker via orthology, IEA based on RYR2 (Hsa)
- Ryr3 (ryanodine receptor 3): marker via orthology, IEA based on RYR3 (Hsa)
- S100g: marker via orthology, IEA based on S100G (Hsa)
- Serpina1a: marker via orthology, IEA based on SERPINA1 (Hsa)
- Serpina1b: marker via orthology, IEA based on SERPINA1 (Hsa)
- Serpina1c: marker via orthology, IEA based on SERPINA1 (Hsa)
- Serpina1d: marker via orthology, IEA based on SERPINA1 (Hsa)
- Serpina1e: marker via orthology, IEA based on SERPINA1 (Hsa)
- Serpine1: marker via orthology, IEA based on SERPINE1 (Hsa)
- Serpinf2: marker via orthology, IEA based on SERPINF2 (Hsa)
- Slc2a1: marker via orthology, IEA based on SLC2A1 (Hsa)
- Stox1: implicated via orthology, IEA based on STOX1 (Hsa)
- Tfpi: marker via orthology, IEA based on TFPI (Hsa)
- Timp1: marker via orthology, IEA based on TIMP1 (Hsa)
- Tlr3: marker via orthology, IEA based on Tlr3 (Rno)
- Tlr4: marker via orthology, IEA based on TLR4 (Hsa)
- Tnf: marker via orthology, IEA based on Tnf (Rno) | implicated via orthology, IEA based on TNF (Hsa)
- Tnfrsf1b: implicated via orthology, IEA based on TNFRSF1B (Hsa)
- Trpv5: marker via orthology, IEA based on TRPV5 (Hsa)
- Trpv6: marker via orthology, IEA based on TRPV6 (Hsa)
- Uts2: marker via orthology, IEA based on UTS2 (Hsa)
- Vdr: marker via orthology, IEA based on VDR (Hsa)
- Vegfa (vascular endothelial growth factor A): implicated via orthology, IEA based on VEGFA (Hsa)

Further genes annotated to more specific terms (7):
Adamts13, Ahsp, Apex1, Col4a2, Erap1, Lnpep, Acvr1

Disease: pre-eclampsia
A hypertension occurring during pregnancy characterized by large amounts of protein in the urine (proteinuria) and edema, usually by the last trimester of pregnancy.
Identifier: DOID:10591
Synonyms: edema proteinuria hypertension gestosis; EPH complex; EPH Gestosis; gestational hypertension; hypertension induced by pregnancy; PEE
Parent terms: is a Pregnancy-Induced Hypertension
Child terms with annotated genes: mild pre-eclampsia (1); severe pre-eclampsia (16); eclampsia (1)
